Organism: Xenopus tropicalis
Source: Gene Ontology annotations
Aspect: biological process
Evidence codes: IBA biological aspect of ancestor; IEA electronic annotation; ISS sequence or structural similarity

Genes annotated directly (3):
- eppk1 (epiplakin 1): acts upstream of or within, IEA
- sack1h (scaffolding CK1 anchoring protein H): acts upstream of or within, ISS | involved in, IBA
- synm (synemin): acts upstream of or within, IEA

Genes annotated directly: acts upstream of or within, IEA | involved in, IBA (6):
dst evpl LOC100495047 macf1 plec ppl

Further genes annotated to more specific terms (53):
- agfg1 (ArfGAP with FG repeats 1)
- bfsp2 (beaded filament structural protein 2)
- des (desmin, gene 1)
- des.2 (desmin, gene 2)
- hes5.3 (hes family bHLH transcription factor 5, gene 3)
- ina
- krt12 (keratin 12, gene 1)
- krt12.2 (keratin 12, gene 2)
- krt12.3 (keratin 12, gene 3)
- krt12.4 (Keratin 12, gene 4)
- krt12.5 (keratin 12, gene 5)
- krt15 (keratin 15, gene 1)
- krt15.2 (keratin 15, type I gene 2)
- krt17 (keratin 17)
- krt18 (keratin 18, type I, gene 1)
- krt20 (keratin 20)
- krt23 (keratin 23)
- krt24 (keratin 24)
- krt34 (keratin 34)
- krt50 (keratin 50)
- krt53 (keratin 53)
- krt54 (keratin 54)
- krt55 (keratin 55)
- krt56 (keratin 56)
- krt57 (keratin 57)
- krt59 (keratin 59)
- krt61 (keratin 61)
- krt62 (keratin 62)
- krt6b (keratin 6B)
- krt7 (keratin 7)
- krt70 (keratin 70)
- krt78 (keratin 78, gene 1)
- krt78.2 (keratin 78, gene 2)
- krt78.3 (keratin 78, gene 3)
- krt78.4 (keratin 78, gene 4)
- krt78.5 (keratin 78, gene 5)
- krt78.6 (keratin 78, gene 6)
- krt78.7 (keratin 78, gene 7)
- krt78.9 (keratin 78, gene 9)
- krt8.2 (keratin 8)
- krt80 (keratin 80, type II)
- krt9 (keratin 9, gene 1)
- krt9.2 (keratin 9, gene 2)
- LOC105945215 (keratin, type I cytoskeletal 15)
- LOC105946148 (keratin, type II cytoskeletal I)
- LOC116407951 (keratin-3, type I cytoskeletal 51 kDa-like)
- neff1
- nefh (neurofilament heavy chain)
- nefl (neurofilament light chain)
- nefm (neurofilament medium chain)
- pkp2 (plakophilin 2)
- prph (peripherin)
- vim (vimentin)

GO term: intermediate filament cytoskeleton organization
A process that is carried out at the cellular level which results in the assembly, arrangement of constituent parts, or disassembly of cytoskeletal structures comprising intermediate filaments and their associated proteins.
Identifier: GO:0045104
Synonyms: intermediate filament cytoskeleton organisation
Parent terms: is a cytoskeleton organization; is a intermediate filament-based process
Child terms with annotated genes: intermediate filament organization (54)
